Organism: Canis lupus familiaris
Source: Gene Ontology annotations
Aspect: molecular function
Evidence codes: IBA biological aspect of ancestor; IEA electronic annotation

Genes annotated directly (4):
- MED1 (mediator complex subunit 1): enables, IBA; IEA
- TAF11 (TATA-box binding protein associated factor 11): enables, IEA
- TAF7 (TATA-box binding protein associated factor 7): enables, IEA
- TOB2 (transducer of ERBB2, 2): enables, IEA

GO term: nuclear vitamin D receptor binding
Binding to a nuclear vitamin D receptor, a nuclear receptor that mediates the action of vitamin D by binding DNA and controlling the transcription of hormone-sensitive genes.
Identifier: GO:0042809
Synonyms: VDR binding
Parent terms: is a nuclear receptor binding
